microRNA set: UGGGCUC
Species: Homo sapiens
Database: miEAA, miRBase Seed family mature

microRNAs (2):
- hsa-miR-10400-3p
- hsa-miR-4674
